# TG(22:1(13Z)/20:2n6/22:5(4Z,7Z,10Z,13Z,16Z))

Organism: Homo sapiens
Source: Harmonizome dataset HMDB Metabolites of Enzymes
Set type: metabolite
Association: protein-metabolite associations by manual literature curation
Measurement: association by literature curation

Genes (34):
- CPT1B (carnitine palmitoyltransferase 1B)
- CD36 (CD36 molecule (CD36 blood group))
- APOA4 (apolipoprotein A4)
- PNPLA3 (patatin like domain 3, 1-acylglycerol-3-phosphate O-acyltransferase)
- APOB (apolipoprotein B)
- MOGAT2 (monoacylglycerol O-acyltransferase 2)
- CPT2 (carnitine palmitoyltransferase 2)
- CETP (cholesteryl ester transfer protein)
- APOE (apolipoprotein E)
- MTTP (microsomal triglyceride transfer protein)
- CEL (carboxyl ester lipase)
- DGAT1 (diacylglycerol O-acyltransferase 1)
- LIPE (lipase E, hormone sensitive type)
- CPT1A (carnitine palmitoyltransferase 1A)
- LIPC (lipase C, hepatic type)
- PNLIP (pancreatic lipase)
- CES1 (carboxylesterase 1)
- LIPF (lipase F, gastric type)
- SLC27A1 (solute carrier family 27 member 1)
- APOA5 (apolipoprotein A5)
- PNLIPRP2 (pancreatic lipase related protein 2 (gene/pseudogene))
- LPL (lipoprotein lipase)
- LIPA (lipase A, lysosomal acid type)
- MGLL (monoglyceride lipase)
- APOA1 (apolipoprotein A1)
- PLB1 (phospholipase B1)
- PNPLA4 (patatin like domain 4, phospholipase and triacylglycerol lipase)
- LIPG (lipase G, endothelial type)
- DGAT2 (diacylglycerol O-acyltransferase 2)
- APOC3 (apolipoprotein C3)
- MOGAT3 (monoacylglycerol O-acyltransferase 3)
- MOGAT1 (monoacylglycerol O-acyltransferase 1)
- P4HB (prolyl 4-hydroxylase subunit beta)
- PNLIPRP1 (pancreatic lipase related protein 1)

Link: http://www.hmdb.ca/metabolites/HMDB51706
